Disease: Smith-Magenis syndrome
Species: Mus musculus
Database: Alliance of Genome Resources disease annotations
Description: A chromosomal deletion syndrome that is characterized by mild-to-moderate infantile hypotonia, minor skeletal anomalies, prepubertal short stature, brachydactyly, ophthalmologic and otolaryngologic abnormalities, peripheral neuropathy, developmental delay, cognitive impairment, and behavioral abnormalities that has material basis in a 3.7-Mb interstitial deletion in chromosome 17p11.2 or sometimes by mutations in the RAI1 gene in the same region.
Identifier: DOID:0060768
Synonyms: 17p11.2 microdeletion syndrome; 17p11.2 Monosomy; Chromosome 17p11.2 Deletion Syndrome; SMCR; Smith-Magenis syndrome chromosome region; SMS
Parent terms: is a chromosomal deletion syndrome; is a Chronobiology Disorders; is a Multiple Abnormalities
Evidence codes: IEA electronic annotation; TAS traceable author statement

Associated genes (2):
- Mfap4 (microfibrillar-associated protein 4): implicated via orthology, IEA based on mfap4.2 (Dre)
- Rai1 (retinoic acid induced 1): implicated, TAS (Rai1<tm2.1Luo>) PMID:27693255; TAS (Rai1<tm1Jrl>) PMID:15746153; TAS (Rai1<tm1Jrl>) PMID:20663924 | implicated via orthology, IEA based on RAI1 (Hsa)
